Factor: NR1H3 (nuclear receptor subfamily 1 group H member 3) (part 3 of 3)
Species: Homo sapiens
Database: GTRD 20.06
Method: at least one ChIP-seq meta-cluster of the factor in the promoter, -1000 to +100 bp from the transcription start site

Bound genes, continued:
NDUFS2 NDUFS3 NDUFS5 NDUFS6 NDUFS7 NDUFV1 NDUFV1-DT NDUFV2 NDUFV2-AS1 NEAT1 NEB NECAB3 NECAP1 NECAP2 NECTIN2 NECTIN2P1 NECTIN4 NEDD1 NEDD4 NEDD4L NEDD8 NEDD8-MDP1 NEK1 NEK10 NEK2-DT
NEK5 NEK6 NEK9 NELFCD NELFE NEMF NES NET1 NEU1 NEURL2 NEURL3 NEUROD4 NEXN-AS1 NFAT5 NFE2L1 NFE2L2 NFIA-AS1 NFIB NFKB1 NFKBIA NFKBIB NFKBID NFKBIL1 NFKBIZ NFX1
NFXL1 NFYC NGDN NGEF NGLY1 NGRN NHEJ1 NHERF1 NHERF2 NHSL1 NIBAN2 NIF3L1 NIP7 NIPA1 NIPAL1 NIPBL NIPSNAP1 NIPSNAP2 NKAIN1 NKAP NKAPD1 NKAPP1 NKILA NKIRAS1 NKIRAS2
NLE1 NLN NLRC5 NLRX1 NME1 NME1-NME2 NME7 NMNAT1 NMRAL1 NMRK1 NNMT NOC3L NOC4L NODAL NOL10 NOL11 NOL12 NOL3 NOL4L NOL7 NOL8 NOL9 NOLC1 NOP10 NOP16
NOP2 NOP9 NOPCHAP1 NORAD NOS3 NOSIP NOSTRIN NOTCH1 NOX5 NOXA1 NPAS2 NPC1 NPDC1 NPIPB2 NPIPB8 NPLOC4 NPNT NPY6R NQO1 NQO1-DT NQO2 NQO2-AS1 NR0B2 NR1D1 NR1H2
NR1H3 NR1H4 NR2C1 NR2F1 NR2F1-AS1 NR2F2 NR2F2-AS1 NR2F6 NR4A1 NR4A2 NR6A1 NRAD1 NRAS NRG4 NRP1 NRP2 NSA2 NSG2 NSL1 NSMAF NSMCE2 NSRP1 NSUN3 NSUN4 NSUN5
NSUN6 NT5C3A NT5DC4 NTAQ1 NTHL1 NUAK2 NUB1 NUBP2 NUCB1 NUCKS1 NUDCD3 NUDT16 NUDT16-DT NUDT16L2P NUDT17 NUDT19 NUDT3 NUDT8 NUF2 NUFIP1 NUFIP2 NUMA1 NUP107 NUP153 NUP155
NUP214 NUP37 NUP42 NUP54 NUP88 NUP93 NUP93-DT NUS1 NUTM1 NVL NWD1 NXN NXT2 OAS1 OAZ3 OCEL1 OCIAD1 OCIAD2 OCLN ODAD1 ODAD3 ODAD4 ODR4 OGA OGFOD2
OGT OLMALINC OMA1 ONECUT2 OPA1 OPLAH OPTN OR10S1 OR2G6 OR7E14P ORC1 ORC3 ORC4 OSBP2 OSBPL11 OSBPL5 OSBPL7 OSBPL8 OSGIN1 OSTCP2 OSTF1 OTUB1 OTUD3 OTUD7B OTULIN-DT
OVGP1 OVOL1 OVOL2 OXA1L OXA1L-DT OXR1 OXSM OXSR1 P2RX6 P4HA1 P4HA2 P4HTM PAAF1 PABPC1 PABPN1 PACRG PACSIN2 PADI1 PAFAH1B2P2 PAFAH1B3 PAFAH2 PAIP2 PAK1 PAK4 PALD1
PALM PALMD PAM PAN3 PANK1 PANK3 PAOX PAPLN PAQR4 PARAIL PARG PARGP1 PARK7 PARL PARN PARP10 PARP12 PARP2 PARP3 PARP4 PARP6 PARP9 PARPBP PATJ PATL1
PATL1-DT PATL2 PATZ1 PAXBP1-AS1 PBLD PBRM1 PBX1 PC PCAT19 PCBP1 PCBP1-AS1 PCBP2 PCCA PCDH1 PCDH7 PCED1B PCED1B-AS1 PCF11 PCGF2 PCID2 PCIF1 PCK1 PCLAF PCM1 PCNP
PCNX2 PCNX3 PCNX4 PCNX4-DT PCSK1 PCSK5 PCTP PCYT1A PDAP1 PDCD11 PDCD6 PDCD7 PDCL3 PDE4D PDE4D-AS1 PDE6D PDE8A PDE9A PDF PDGFA PDGFB PDIK1L PDK1 PDK4 PDLIM1
PDLIM4 PDLIM5 PDS5B PDXK PDZK1 PDZK1IP1 PECAM1 PECR PEF1 PELO PER2 PERP PET100 PEX1 PEX11A PEX11G PEX12 PEX13 PEX14 PEX19 PEX3 PFDN4 PFKFB2 PFKFB3 PFKFB3-AS1
PFKM PFN1 PGAM5 PGAP2 PGAP4 PGBD4 PGBD5 PGCKA1 PGK1 PGM2L1 PGRMC2 PGS1 PHACTR4 PHAF1 PHB1 PHF12 PHF13 PHF23 PHF5A PHF7 PHGR1 PHKG2 PHLDA1 PHLDA2 PHLDA3
PHLDB1 PHLPP1 PHLPP2 PHRF1 PHTF2 PHYH PHYHIP PHYKPL PI3 PICALM PIDD1 PIERCE1 PIERCE2 PIGB PIGBOS1 PIGC PIGG PIGK PIGL PIGO PIGO-AS1 PIGT PIGU PIGW PIH1D1
PIH1D2 PIK3AP1 PIK3C2B PIK3CA PIK3CA-DT PIK3R1 PIK3R3 PIKFYVE PIM1 PIM3 PINK1 PINX1 PIP4K2B PIP4P1 PIP4P2 PIP5K1B PIP5K1C PIPOX PITPNM1 PITPNM2 PITX1-AS1 PIWIL2 PKD1 PKD1L2 PKD2
PKDCC PKHD1 PKIB PKM PKN2 PKN3 PKP2 PKP4 PKP4-AS1 PLA2G4A PLA2G4B PLA2G4C PLA2G4D PLA2G4F PLA2G6 PLAAT3 PLAC8 PLAUR PLCH1 PLD1 PLD3 PLEC PLEKHA6 PLEKHA8 PLEKHA8P1
PLEKHB2 PLEKHG1 PLEKHG4 PLEKHG5 PLEKHJ1 PLEKHM1 PLEKHM3 PLGRKT PLIN2 PLIN4 PLK2 PLOD2 PLOD3 PLPP1 PLPP3 PLPP6 PLRG1 PLSCR1 PLSCR4 PLSCR5 PLXDC1 PLXNA4 PLXNB1 PLXNB2 PMEL
PMEPA1 PMPCA PMPCB PMS2 PNISR PNKD PNKP PNN PNPLA1 PNPLA2 PNPLA4 PNPLA7 PNPLA8 PNPT1 PNRC1 PNRC1-DT PNRC2 POC1A POC1B-GALNT4 POC5 POF1B POFUT3 POGK POGLUT2 POGZ
POLA1 POLA2 POLD3 POLD4 POLDIP2 POLDIP3 POLE POLG POLG-DT POLK POLM POLN POLQ POLR1F POLR1H POLR1HASP POLR2C POLR2E POLR2H POLR2I POLR2J POLR2J3-UPK3BL2 POLR2J4 POLR2K POLR2M
POLR3B POLR3C POLR3D POLR3E POLR3F POLR3G POLR3K POM121 POM121C POM121L2 POMGNT1 POMP POP4 POR POT1 POU2AF1 POU2AF3 POU2F1 POU2F2 POU2F3 PPARA PPARD PPARG PPCDC PPEF1
PPFIA3 PPFIBP2 PPID PPIG PPIL3 PPIP5K2 PPM1D PPM1G PPM1H PPME1 PPP1R10 PPP1R12A PPP1R12B PPP1R12C PPP1R14B PPP1R14B-AS1 PPP1R14D PPP1R15A PPP1R16A PPP1R18 PPP1R37 PPP1R3D PPP1R8 PPP1R9A PPP2CA
PPP2CB PPP2R1A PPP2R2A PPP2R3C PPP2R5B PPP4C PPP4R1 PPP4R3A PPP4R3B PPP4R3B-DT PPP5D1P PPP6C PPP6R1 PPP6R3 PRADC1 PRAF2 PRANCR PRCP PRDM1 PRDM10 PRDM8 PRDX1 PRDX5 PREB PRELID1
PRICKLE3 PRICKLE4 PRIM2 PRKAB1 PRKAG1 PRKAG2 PRKCD PRKCE PRKCH PRKCSH PRKD2 PRKG1-AS1 PRKG2 PRKG2-AS1 PRKN PRKRIP1 PRLR PRMT2 PRMT2IP PRMT5 PRMT5-DT PRNP PRO1804 PROCR PROM2
PRORP PROS1 PROSER1 PROSER2-AS1 PROX1 PROX1-AS1 PRPF18 PRPF19 PRPF38A PRPF38B PRPF4 PRPF40B PRPF6 PRPSAP1 PRR13 PRR15L PRR5L PRR7 PRRC2C PRRG2 PRRG4 PRRT1B PRSS1 PRSS16 PRSS2
PRSS22 PRSS23 PRSS27 PRSS3 PRSS3P1 PRUNE1 PSAP PSCA PSG8 PSMA1 PSMA3 PSMB1 PSMB3 PSMB4 PSMB6 PSMC1 PSMC2 PSMC3IP PSMC4 PSMD1 PSMD11 PSMD12 PSMD14 PSMD14-DT PSMD3
PSMD9 PSME2P3 PSMF1 PSMG3 PSMG3-AS1 PSMG4 PSORS1C1 PSPC1 PSPH PTAFR PTBP1 PTCD1 PTCD2 PTDSS1 PTDSS2 PTEN PTGR1 PTHLH PTK2 PTK6 PTMA PTP4A2 PTPA PTPN12 PTPN14
PTPN21 PTPN4 PTPRF PTPRH PTPRJ PTPRK PTPRM PTPRN PTPRO PTPRZ1 PTRH2 PTRHD1 PTS PUM3 PUS1 PUS10 PWP1 PXMP2 PXN PXN-AS1 PXT1 PYCR2 PYM1 PYROXD2 PYURF
QNG1 QRICH1 QTGAL QTRT2 RAB11A RAB11FIP3 RAB11FIP5 RAB17-DT RAB20 RAB21 RAB25 RAB26 RAB27A RAB2A RAB30 RAB31 RAB37 RAB3D RAB3IL1 RAB3IP RAB5IF RAB7A RAB7B RABAC1 RABEPK
RABGAP1L RABGEF1 RABGGTB RABL3 RACK1 RAD1 RAD21 RAD23B RAD50 RAD51 RAD51-AS1 RAD51C RAD54L RAD9A RAD9B RAET1E RAET1L RAG1 RAI14 RALA RALB RALGAPB RALGDS RALGPS1 RALY
RANBP2 RAP2A RAP2C RAPGEF2 RAPGEF3 RAPGEF4 RAPGEF5 RAPGEFL1 RAPH1 RARA RARS1 RARS2 RASA1 RASA2 RASA3 RASAL1 RASAL2 RASAL2-AS1 RASGRF1 RASGRP2 RASGRP3 RASSF4 RASSF5 RASSF6 RASSF7
RBBP5 RBBP8 RBBP8NL RBFOX2 RBIS RBKS RBL1 RBM12 RBM14 RBM14-RBM4 RBM17 RBM19 RBM25 RBM27 RBM27-POU4F3 RBM28 RBM3 RBM39 RBM4 RBM41 RBM42 RBM45 RBM47 RBM48 RBM7
RBMS1 RBMS2 RBMX RBP4 RBPJ RBSN RC3H2 RCAN1 RCAN3 RCC1 RCHY1 RDH10-AS1 RDH11 RDH13 RDH14 RDH5 RECQL5 RELA REN REPIN1 RERE RERGL RETREG2 REV1 REV3L
REXO1 REXO2 REXO4 RFC1 RFC2 RFC3 RFFL RFT1 RFX2 RFXANK RGL2 RGMB RGMB-AS1 RGPD8 RGS14 RGS2 RGS20 RGS3 RGS5 RHBDD3 RHBDF1 RHEB RHOB RHOBTB3 RHOC
RHOD RHOF RHOQ RIF1 RILP RIMOC1 RIN1 RINT1 RIOK1 RIOK2 RIOK3 RIOX1 RIOX2 RIPK2 RIPK3 RIPOR2 RLF RMC1 RMDN1 RMDN2 RMDN3 RMI1 RMND1 RMND5A RMP24
RMRP RN7SKP192 RN7SKP193 RN7SKP2 RN7SKP223 RN7SKP238 RN7SKP241 RN7SL108P RN7SL299P RN7SL3 RN7SL418P RN7SL4P RN7SL521P RN7SL531P RN7SL635P RN7SL653P RN7SL684P RN7SL688P RN7SL736P RN7SL832P RNA5SP111 RNA5SP122 RNA5SP146 RNA5SP152 RNA5SP21
RNA5SP429 RNA5SP441 RNA5SP492 RNA5SP60 RNA5SP89 RNASE1 RNASEH1 RNASEH1-DT RNASET2 RND1 RND2 RND3 RNF10 RNF103 RNF103-CHMP3 RNF113A RNF115 RNF128 RNF139 RNF139-DT RNF141 RNF144B RNF145 RNF166 RNF185
RNF186 RNF19A RNF19B RNF2 RNF20 RNF207 RNF212 RNF216 RNF216P1 RNF220 RNF224 RNF227 RNF24 RNF31 RNF34 RNF39 RNF43 RNF6 RNFT1 RNFT1-DT RNPEP RNU1-108P RNU1-123P RNU1-134P RNU1-8P
RNU11 RNU12 RNU2-37P RNU2-63P RNU4-86P RNU5A-1 RNU5A-8P RNU5D-1 RNU5E-1 RNU5E-4P RNU6-1 RNU6-107P RNU6-20P RNU6-316P RNU6-40P RNU6-433P RNU6-450P RNU6-466P RNU6-563P RNU6-564P RNU6-592P RNU6-724P RNU6-728P RNU6-784P RNU6-821P
RNU6-869P RNU6-893P RNU6-89P RNU6-919P RNU6-951P RNU6-952P RNU6ATAC RNU6ATAC11P RNU7-1 RNU7-195P RNU7-27P RNU7-30P RNU7-74P RNVU1-19 RNVU1-21 RNVU1-3 RNVU1-4 RNVU1-6 RNY1 RNY3 RO60 ROCK2 ROR1 ROR1-AS1 RORA-AS1
RP2 RPAIN RPAP3 RPF2 RPH3AL RPL10A RPL11 RPL12 RPL13A RPL13P12 RPL13P5 RPL15 RPL17 RPL17-C18orf32 RPL18 RPL18AP3 RPL21 RPL21P117 RPL21P12 RPL21P18 RPL21P2 RPL21P42 RPL21P43 RPL22L1 RPL23AP77
RPL24 RPL26 RPL26L1 RPL26L1-AS1 RPL26P8 RPL27 RPL27A RPL29 RPL3 RPL31 RPL31P24 RPL31P43 RPL32P30 RPL34 RPL34-DT RPL34P18 RPL35 RPL35AP17 RPL36 RPL36A RPL36A-HNRNPH2 RPL36AP21 RPL36P1 RPL37 RPL37A
RPL37A-DT RPL37AP9 RPL38 RPL3P4 RPL41 RPL5 RPL5P7 RPL6 RPL7A RPL7L1P8 RPL7P30 RPL8 RPLP0 RPLP1 RPLP2 RPN2 RPP14 RPP25L RPS10 RPS10-NUDT3 RPS11 RPS12 RPS13 RPS14 RPS15
RPS15A RPS16 RPS17 RPS17P6 RPS18 RPS20 RPS20P23 RPS24P12 RPS25 RPS26 RPS27 RPS27A RPS27AP6 RPS27L RPS27P26 RPS28 RPS29 RPS2P34 RPS2P37 RPS3A RPS4X RPS5 RPS6 RPS6KA1 RPS6KA6
RPS6KB2 RPS7 RPS8 RPSAP31 RPSAP65 RPTOR RRAGA RRAGC RRAGC-DT RRAS RRAS2 RREB1 RRM1 RRN3 RRN3P1 RRP15 RRP9 RRS1 RRS1-DT RSF1 RSPH3 RSRC2 RSU1 RTBDN RTN4
RTRAF RUBCN RUBCNL RUFY3 RUSC1 RUSF1 RUSF1-DT RUVBL1 RUVBL1-AS1 RWDD1 RXFP1 RXFP4 RYK S100A10 S100A11 S100A12 S100A14 S100A16 S100A2 S100A3 S100A4 S100A5 S100P S100PBP SAAL1
SAC3D1 SACK1A SACK1E SACK1H SACM1L SAE1 SALL4 SAMD10 SAMD11 SAMD14 SAMD4A SAMD4B SAP18 SAP30BP SAPCD2 SAR1B SARS2 SASS6 SAXO1 SAXO2 SAXO4 SBDS SBDSP1 SBF2 SBNO1
SBNO2 SBSN SCAF1 SCAF11 SCAMP3 SCAMP4 SCAMP5 SCAND1 SCAND3 SCAND3-AS1 SCAP SCAPER SCARA5 SCARNA16 SCARNA2 SCAT2 SCAT8 SCEL SCFD2 SCG2 SCIN SCIRT SCLY SCMH1 SCN4B
SCNN1A SCO1 SCOC SCP2 SCRIB SCRN2 SCRT1 SCUBE1 SCUBE1-AS1 SCUBE2 SCYL2 SCYL3 SDAD1 SDC1 SDCBP SDCBP2 SDCCAG8 SDE2 SDF4 SDHAF3 SDHAF4 SDHC SDHD SDSL SEC13
SEC14L1 SEC22B SEC23A-AS1 SEC24C SEC31A SEC61G SEC61G-DT SEC62 SEC63 SECISBP2L SEL1L3 SELENBP1 SELENOH SELENOK SELENOP SEMA3A SEMA3B SEMA3C SEMA3E SEMA4B SEMA4D SEMA5B SENP1 SENP7 SEPTIN10
SEPTIN7P1 SEPTIN7P2 SEPTIN8 SEPTIN9 SERF2 SERINC2 SERINC3 SERP1 SERPINA1 SERPINA13P SERPINB1 SERPINB7 SERPINB8 SERPINE1 SERTAD1 SERTAD2 SESN2 SETD2 SETDB1 SETX SEZ6 SEZ6L2 SF3A2 SF3A3 SF3B1
SF3B4 SF3B5 SF3B6 SFN SFPQ SFR1 SFSWAP SFT2D3 SFTA2 SFTPD SGF29 SGK1 SGMS2 SGPL1 SGPP1 SGTA SH2B1 SH2D4A SH2D5 SH2D6 SH3BGRL SH3BGRL2 SH3BGRL3 SH3BP2 SH3BP4
SH3D19 SH3GL1 SH3KBP1 SH3RF2 SH3TC1 SH3TC2-DT SHARPIN SHB SHBG SHF SHH SHKBP1 SHLD3 SHMT2 SHOC1 SHPRH SHROOM2 SHROOM3 SHTN1 SI SIAE SIAH1 SIAH2 SIDT2 SIGIRR
SIGLEC15 SIK2 SIKE1 SIL1 SIN3B SINHCAF SIPA1L1-AS1 SIRT1 SIRT2 SIRT4 SIRT6 SIX4 SKA1 SKA3 SKIC2 SKIC3 SKIL SKP1 SLBP SLC10A3 SLC11A2 SLC12A6 SLC12A8 SLC15A2 SLC15A4
SLC16A1 SLC16A3 SLC16A4 SLC16A5 SLC17A4 SLC18B1 SLC19A1 SLC1A1 SLC1A5 SLC20A1 SLC20A2 SLC22A10 SLC22A11 SLC22A23 SLC22A3 SLC22A4 SLC22A5 SLC22A9 SLC23A1 SLC24A1 SLC25A10 SLC25A13 SLC25A23 SLC25A25 SLC25A27
SLC25A28 SLC25A3 SLC25A35 SLC25A36 SLC25A40 SLC25A44 SLC25A45 SLC25A5 SLC25A5-AS1 SLC25A51 SLC25A6 SLC26A11 SLC26A4 SLC27A3 SLC27A4 SLC27A5 SLC28A1 SLC28A2-AS1 SLC28A3-AS1 SLC29A3 SLC2A1 SLC2A4 SLC2A4RG SLC2A9-AS1 SLC30A6
SLC30A6-DT SLC31A1 SLC33A1 SLC33A2 SLC35A4 SLC35B1 SLC35B2 SLC35C1 SLC35D1 SLC35E1 SLC35E4 SLC35F2 SLC35F5 SLC36A4 SLC37A4 SLC38A10 SLC38A11 SLC38A2 SLC38A4-AS1 SLC38A6 SLC38A9 SLC39A10 SLC39A11 SLC39A13 SLC39A14
SLC39A3 SLC39A4 SLC39A8 SLC3A1 SLC3A2 SLC41A2 SLC41A3 SLC43A1 SLC44A1 SLC44A2 SLC45A4 SLC46A3 SLC47A2 SLC48A1 SLC49A3 SLC49A4 SLC4A1AP SLC4A2 SLC4A9 SLC50A1 SLC51B SLC52A2 SLC52A3 SLC5A9 SLC60A1
SLC61A1 SLC66A3 SLC67A1 SLC6A6 SLC71A2 SLC7A11 SLC7A6 SLC7A7 SLC9A1 SLC9B1 SLCO1B3 SLCO2B1 SLCO4A1 SLCO4A1-AS1 SLEAR SLF1 SLFN12 SLIRP SLITRK6 SLMAP SLPI SLTM SLX4IP SLX9 SMAD1
SMAD3 SMAD3-AS1 SMAD4 SMAD5 SMAD6 SMAD7 SMAGP SMAP2 SMARCA5 SMARCAD1 SMARCAD1-DT SMARCC2 SMARCD1 SMARCD2 SMC6 SMCO4 SMG1 SMG1P1 SMG5 SMG6 SMG7 SMG7-AS1 SMG8 SMG9 SMIM10L2A
SMIM12 SMIM2-AS1 SMIM26 SMIM30 SMIM31 SMIM35 SMNDC1 SMPD1 SMPDL3B SMS SNAP23 SNAP25-AS1 SNAP47 SNAP91 SNAPC3 SNAPC5 SNCAIP-AS3 SNCG SNHG1 SNHG10 SNHG11 SNHG12 SNHG16 SNHG17 SNHG19
SNHG20 SNHG21 SNHG29 SNHG32 SNHG5 SNHG7 SNHG8 SNIP1 SNORA13 SNORA16A SNORA24 SNORA57 SNORA80D SNORC SNORD118 SNORD12C SNORD13 SNORD19 SNORD1C SNORD25 SNORD26 SNORD27 SNORD37 SNORD38A SNORD38B
SNORD43 SNORD45C SNORD46 SNORD48 SNORD49A SNORD50B SNORD54 SNORD55 SNORD58B SNORD59A SNORD60 SNORD95 SNRNP200 SNRNP25 SNRNP27 SNRNP35 SNRNP70 SNRPA SNRPA1 SNRPA1-DT SNRPB SNRPB2 SNRPC SNRPD1 SNRPD3
SNRPE SNTB1 SNUPN SNX1 SNX15 SNX17 SNX18 SNX27 SNX29 SNX31 SNX5 SNX7 SNX8 SOCS2 SOCS3 SOCS4 SOCS7 SOD2 SORBS3 SORL1 SORL1-AS1 SORT1 SOWAHC SOX13 SOX2-OT
SOX6 SP100 SP110 SP140L SP5 SP6 SPA17 SPAG1 SPAG16 SPAG4 SPAG9 SPATA1 SPATA31G1 SPATS2L SPCS2 SPDEF SPECC1 SPECC1L SPEF2 SPHK1 SPHK2 SPICE1 SPIN1 SPIN3 SPINK1
SPINK5 SPINT1 SPINT1-AS1 SPINT2 SPIRE2 SPNS1 SPNS2 SPNS3 SPOCD1 SPOP SPPL2A SPPL3 SPRED2 SPRR1B SPRR3 SPRY1 SPRY2 SPRYD4 SPRYD7 SPSB3 SPTBN1 SPTBN4 SPTBN5 SPTLC2 SPTSSB
SQLE SQSTM1 SRA1 SRC SRCIN1 SRD5A3 SREBF1 SREBF2 SREK1IP1 SRFBP1 SRGAP3 SRI SRP14 SRP14-DT SRP68 SRP72 SRP72P2 SRPRA SRPX2 SRRM1 SRRM3 SRRM5 SRSF10 SRSF11 SRSF2
SRSF4 SRSF5 SRSF6 SRSF7 SRSF8 SSBP1 SSBP2 SSH2 SSNA1 SSR1 SSRP1 SSTR1 SSTR5 SSTR5-AS1 SSUH2 ST3GAL1 ST3GAL4 ST7L STAG1 STAG1-DT STAG2 STAG3L5P STAMBP STARD10 STARD4
STARD7 STAT1 STAT2 STAT3 STAT4 STAT6 STAU2-AS1 STEAP1 STEAP2 STEAP2-AS1 STEAP4 STEEP1 STIM2 STIM2-AS1 STING1 STIP1 STK10 STK11IP STK16 STK17A STK17B STK24 STK25 STK31 STK35
STK36 STK40 STMP1 STN1 STOML2 STON2 STPG1 STPG2 STPG4 STRA6 STRIP1 STRN STRN4 STT3A STT3A-AS1 STX10 STX17 STX18 STX18-AS1 STX19 STX1A STX3 STX4 STXBP1 STXBP4
STXBP5-AS1 STYK1 STYXL1 SUB1 SUCLA2 SUCLA2-AS1 SUCLG1 SUDS3 SUGCT SULF2 SULT1A1 SULT1A2 SULT1B1 SULT2B1 SULT6B1 SUN1 SUN2 SUPT4H1 SUPT5H SUPT7L SUSD1 SUSD6 SVIL SVIP SVOP
SWI5 SYBU SYF2 SYMPK SYN2 SYNE2 SYNGR3 SYNJ1 SYNJ2BP SYNJ2BP-COX16 SYNPO SYNRG SYPL1 SYT12 SYT7 SYT8 SYTL1 SYTL3 SYTL5 SZRD1 TAB1 TACC1 TACC2 TACC3 TACO1
TACR1-AS1 TADA1 TADA2A TAF11 TAF1A TAF1A-AS1 TAF1C TAF2 TAF5 TAF6L TAFA2 TAGLN2 TANGO2 TANK TAOK3 TAP2 TAPT1 TARS2 TAS1R1 TATDN1 TATDN3 TAX1BP1-AS1 TBC1D10B TBC1D12 TBC1D13
TBC1D14 TBC1D15 TBC1D16 TBC1D17 TBC1D19 TBC1D22A TBC1D23 TBC1D3P7 TBC1D4 TBC1D5 TBC1D8 TBC1D8-AS1 TBC1D9 TBCB TBCCD1 TBCD TBL1X TBL1XR1 TBL3 TBP TBPL1 TBX15 TCEA2 TCEANC TCEANC2
TCERG1 TCF12 TCF19 TCF25 TCF3 TCF4 TCF7L2 TCFL5 TCHP TCIRG1 TCN1 TCP1 TCP11L2 TCTN3 TDG TDO2 TEAD3 TECPR1 TEFM TENT2 TERF1 TERF2 TESMIN TEX12 TEX14
TEX15 TEX26-AS2 TFAM TFAP2A TFAP4 TFCP2 TFDP2 TFEB TFF1 TFF3 TFPI TFRC TGDS TGFBI TGFBR2 TGIF1 TGILR TGM2 TGOLN2 TGS1 THADA THAP1 THAP10 THAP12 THAP5
THAP6 THBS1 THBS3 THBS4 THG1L THOC1 THOC5 THPO THRA THRB THSD4 THUMPD1 THUMPD3 TIA1 TIGD1 TIGD2 TIGD6 TIMM10 TIMM23 TIMM23B TIMM29 TIMM44 TIMM50 TIMM8B TIMMDC1
TIMP1 TINAG TINAGL1 TIPARP TIPIN TIPRL TJAP1 TJP1 TJP2 TJP3 TK2 TKFC TLCD1 TLCD2 TLCD3B TLCD4 TLCD4-RWDD3 TLCD5 TLDC2 TLE3 TLE4 TLE6 TLK2 TLN1 TLR1
TLR6 TM2D1 TM2D3 TM4SF1 TM4SF1-AS1 TM4SF19 TM4SF4 TM4SF5 TM9SF2 TM9SF4 TMA16 TMBIM1 TMBIM6 TMC1 TMC4 TMC5 TMC6 TMC7 TMCC1 TMCC1-DT TMCC3 TMCO1 TMCO4 TMCO6 TMED2
TMED3 TMEM101 TMEM105 TMEM120B TMEM125 TMEM126B TMEM128 TMEM129 TMEM134 TMEM135 TMEM139 TMEM140 TMEM144 TMEM14B TMEM14B-DT TMEM150B TMEM156 TMEM161B TMEM161B-DT TMEM165 TMEM167B TMEM168 TMEM170A TMEM177 TMEM179B
TMEM181 TMEM184A TMEM205 TMEM208 TMEM216 TMEM222 TMEM242 TMEM245 TMEM248 TMEM259 TMEM260 TMEM266 TMEM267 TMEM33 TMEM41A TMEM41B TMEM51 TMEM51-AS1 TMEM53 TMEM59 TMEM60 TMEM62 TMEM63A TMEM65 TMEM68
TMEM69 TMEM79 TMEM87B TMEM8B TMEM97P1 TMOD3 TMPO-AS1 TMPRSS11E TMPRSS11F TMPRSS13 TMPRSS4 TMPRSS7 TMSB10 TMT1B TMTC2 TMTC4 TMX4 TNC TNFAIP1 TNFAIP3 TNFAIP8 TNFRSF10B TNFRSF11B TNFRSF1A TNFRSF21
TNFSF10 TNFSF13 TNFSF15 TNIP1 TNK2 TNPO1 TNPO2 TNPO3 TNRC6A TNRC6B TNRC6C TNS1 TNS2 TNS2-AS1 TNS3 TNS4 TOB1 TOB1-AS1 TOB2 TOLLIP TOMM22 TOMM40 TOMM5 TOMM6 TOMM7
TOP1 TOP3B TOP6BL TOR1A TOR1AIP1 TOR2A TOR4A TP53 TP53BP2 TP53I3 TP53INP2 TPCN1 TPD52 TPD52L1 TPD52L2 TPI1 TPI1P2 TPK1 TPM1 TPM3P9 TPM4 TPPP3 TPR TPRG1 TPRG1L
TPRKB TPRN TPT1 TRA2B TRABD TRAF2 TRAF3IP2-AS1 TRAF4 TRAF6 TRAF7 TRAJ7 TRAK1 TRAK2 TRAPPC12 TRAPPC13 TRAPPC14 TRAPPC3 TRAPPC4 TRAPPC6B TRBV12-5 TRBV14 TRBV30 TRCR1 TRD-AS1 TRDJ1
TRDMT1 TRIAP1 TRIB1 TRIB3 TRIM15 TRIM21 TRIM23 TRIM25 TRIM27 TRIM29 TRIM3 TRIM31 TRIM40 TRIM41 TRIM46 TRIM47 TRIM52 TRIM56 TRIM6 TRIM6-TRIM34 TRIM62 TRIM69 TRIP10 TRIP12 TRIP4
TRIP6 TRMT1 TRMT10C TRMT112 TRMT13 TRMT44 TRMT5 TRMT6 TRMT61B TRMU TRNAU1AP TRNP1 TRPC4AP TRPM4 TRPS1 TRPV3 TRUB1 TRUB2 TSC1 TSC2 TSC22D1 TSC22D3 TSC22D4 TSFM TSHZ1
TSHZ2 TSKU TSKU-AS1 TSLIG2 TSLIG3B TSPAN1 TSPAN10 TSPAN12 TSPAN13 TSPAN14 TSPAN19 TSPAN32 TSPAN6 TSPAN8 TSSC4 TSTD1 TTBK2 TTC14 TTC14-DT TTC22 TTC24 TTC32 TTC33 TTC39A TTC39A-AS1
TTC39C TTC4 TTC5 TTC7A TTC7B-AS1 TTC8 TTC9 TTI2 TTLL13 TTLL4 TTPAL TTYH3 TUBA1B TUBA3FP TUBA4A TUBB2B TUBB3 TUBB4B TUBB8P1 TUBGCP3 TUBGCP5 TUFM TUFT1 TWNK TXK
TXN TXNDC11 TXNDC17 TXNDC9 TXNIP TXNL1 TXNRD1 TXNRD1-AS1 TXNRD2 TYSND1 TYW1 TYW3 TYW5 U2AF2 U2SURP U2SURP-AS1 UAP1 UBA1 UBA2 UBA6 UBA6-DT UBAC2 UBAC2-AS1 UBALD1 UBALD2
UBASH3B UBB UBC UBE2D1 UBE2F UBE2F-SCLY UBE2H UBE2I UBE2N UBE2R2 UBE2R2-AS1 UBE2V1P4 UBE2Z UBE4A UBE4B UBL4A UBL5 UBL7 UBL7-DT UBOX5 UBQLN1 UBQLN4 UBR1 UBR2 UBR4
UBR5 UBR7 UBXN1 UBXN2A UBXN4 UCA1 UCHL3 UCHL5 UCP2 UEVLD UFC1 UFM1 UFSP1 UGCG UGGT1 UGGT2 UGP2 UGT1A1 UGT1A6 UGT2A3 UGT2B10 UGT2B11 UGT2B15 UGT2B28 UGT2B4
UGT2B7 UGT8 UHRF2 ULBP3 ULK3 ULK4 UMODL1 UMPS UNC45A UNC5B UNC5CL UNC80 UNC93B1 UPF1 UPF2 UPF3A UPK3B UPP1 UPP2 UPRT UQCC1 UQCC3 UQCC4 UQCC6 UQCRB
UQCRB-AS1 UQCRQ URB1 UROD USE1 USP10 USP15 USP2 USP2-AS1 USP3 USP30 USP36 USP37 USP40 USP42 USP43 USP47 USP5 USP54 USPL1 UTP14A UTP23 UTP25 UTP3 UTRN
UTS2B UVSSA UXS1 VAMP2 VAMP8 VANGL1 VANGL2 VAPA VARS1 VARS2 VASP VAV1 VCPKMT VDR VEGFA VEPH1 VEZF1 VGF VGLL1 VGLL4 VIL1 VILL VIM VIM-AS1 VIRMA
VIRMA-DT VLDLR VLDLR-AS1 VMA12 VMAC VMP1 VN2R10P VNN3P VOPP1 VPS11 VPS13B VPS13B-DT VPS13C VPS18 VPS25 VPS29 VPS33A VPS33B VPS33B-DT VPS35L VPS36 VPS37B VPS41 VPS51 VPS52
VPS53 VPS72 VPS9D1 VRK3 VRTN VSIG10 VSIG10L VTA1 VTRNA1-1 VTRNA1-2 VTRNA1-3 VWA2 VWA5B2 VWA7 VWA8 VWA8-AS1 VXN WARS1 WASHC5 WDFY1 WDFY2 WDHD1 WDPCP WDR1 WDR11
WDR11-DT WDR13 WDR19 WDR24 WDR25 WDR36 WDR43 WDR45 WDR45B WDR5 WDR55 WDR62 WDR70 WDR73 WDR74 WDR75 WDR77 WDR89 WDR93 WDSUB1 WDTC1 WEE1 WEE2-AS1 WFDC10B WFDC2
WNK4 WNT1 WNT10A WNT2B WRAP53 WSB2 WTAP WWC1 WWC2 WWC2-AS1 WWOX WWP2 XAB2 XBP1 XDH XIAP XKR9 XPNPEP1 XPOT XRCC2 XRN1 XRRA1 XTBD1 XXYLT1 YAE1
YAE1-DT YAP1 YAP1-DT YARS1 YBX3 YIPF2 YIPF4 YIPF5 YIPF6 YJU2 YJU2B YKT6 YME1L1 YOD1 YPEL2 YPEL5 YTHDC1 YTHDC2 YTHDF2 YTHDF3 YWHAB YWHAG YWHAQ YWHAZ Y_RNA
Z82244.2 Z93241.1 Z93930.2 Z93930.3 Z97192.1 Z97198.1 Z98752.4 ZAR1L ZBED3 ZBED3-AS1 ZBED6 ZBED8 ZBED8L ZBP1 ZBTB1 ZBTB10 ZBTB11 ZBTB14 ZBTB17 ZBTB20 ZBTB20-AS4 ZBTB25 ZBTB26 ZBTB35 ZBTB38
ZBTB40 ZBTB41 ZBTB42 ZBTB45 ZBTB6 ZBTB7B ZC2HC1C ZC3H10 ZC3H11A ZC3H11D ZC3H12A ZC3H13 ZC3H4 ZC3H6 ZC3H7B ZC3HAV1 ZC3HC1 ZCCHC2 ZCCHC4 ZCCHC8 ZCWPW1 ZDHHC1 ZDHHC18 ZDHHC23 ZDHHC4
ZDHHC5 ZEB1 ZEB2 ZER1 ZFAND6 ZFAS1 ZFHX3 ZFP36 ZFP36L1 ZFP36L2 ZFP42 ZFP62 ZFP64 ZFPL1 ZFR ZFYVE1 ZG16B ZGPAT ZGRF1 ZHX1 ZHX1-C8orf76 ZHX3 ZKSCAN1 ZKSCAN3 ZKSCAN4
ZKSCAN5 ZKSCAN8 ZMAT2 ZMIZ1 ZMIZ1-AS1 ZMYM2 ZMYM5 ZMYND11 ZMYND8 ZNF106 ZNF112 ZNF114 ZNF142 ZNF143 ZNF143-AS1 ZNF148 ZNF155 ZNF16 ZNF160 ZNF165 ZNF169 ZNF17 ZNF175 ZNF180 ZNF184
ZNF185 ZNF2 ZNF205 ZNF207 ZNF211 ZNF212 ZNF213-AS1 ZNF217 ZNF219 ZNF22-AS1 ZNF221 ZNF223 ZNF225 ZNF225-AS1 ZNF226 ZNF227 ZNF23 ZNF230 ZNF230-DT ZNF232 ZNF232-AS1 ZNF233 ZNF234 ZNF251 ZNF263
ZNF271P ZNF276 ZNF280C ZNF280D ZNF281 ZNF282 ZNF284 ZNF292 ZNF3 ZNF318 ZNF321P ZNF326 ZNF337 ZNF337-AS1 ZNF34 ZNF341 ZNF341-AS1 ZNF35 ZNF350 ZNF354A ZNF383 ZNF384 ZNF385A ZNF391 ZNF394
ZNF395 ZNF398 ZNF408 ZNF416 ZNF417 ZNF419 ZNF425 ZNF432 ZNF433 ZNF433-AS1 ZNF436-AS1 ZNF44 ZNF440 ZNF443 ZNF444 ZNF446 ZNF460 ZNF473 ZNF474 ZNF475 ZNF484 ZNF490 ZNF491 ZNF510 ZNF513
ZNF514 ZNF518A ZNF527 ZNF544 ZNF551 ZNF552 ZNF572 ZNF574 ZNF575 ZNF576 ZNF579 ZNF580 ZNF581 ZNF584 ZNF585A ZNF585B ZNF593 ZNF594 ZNF594-DT ZNF608 ZNF609 ZNF611 ZNF616 ZNF619 ZNF622
ZNF627 ZNF629 ZNF638 ZNF641 ZNF646 ZNF653 ZNF668 ZNF687 ZNF688 ZNF689 ZNF696 ZNF704 ZNF706 ZNF721 ZNF740 ZNF76 ZNF761 ZNF764 ZNF767P ZNF770 ZNF775 ZNF778 ZNF778-DT ZNF780B ZNF785
ZNF786 ZNF787 ZNF789 ZNF791 ZNF799 ZNF816 ZNF816-ZNF321P ZNF821 ZNF823 ZNF827 ZNF830 ZNF836 ZNF839 ZNF841 ZNF843 ZNF860 ZNF888 ZNF892 ZNF92 ZNFX1 ZNG1E ZNHIT1 ZNHIT3 ZNHIT6 ZNRD2
ZNRF2 ZNRF3-AS1 ZP1 ZPLD1 ZPR1 ZRANB2 ZRANB2-DT ZSCAN16 ZSCAN16-AS1 ZSCAN21 ZSCAN22 ZSCAN25 ZSCAN30 ZSCAN9 ZSWIM8 ZUP1
